Organism: Homo sapiens
Source: miEAA, NPInter mature

microRNAs (36):
- hsa-miR-101-3p
- hsa-miR-103a-2-5p
- hsa-miR-107
- hsa-miR-135a-5p
- hsa-miR-135b-3p
- hsa-miR-15a-3p
- hsa-miR-15b-3p
- hsa-miR-16-1-3p
- hsa-miR-195-3p
- hsa-miR-21-3p
- hsa-miR-216a-3p
- hsa-miR-216b-5p
- hsa-miR-218-1-3p
- hsa-miR-298
- hsa-miR-30c-1-3p
- hsa-miR-30c-2-3p
- hsa-miR-3115
- hsa-miR-3125
- hsa-miR-3173-3p
- hsa-miR-3192-5p
- hsa-miR-3199
- hsa-miR-323a-3p
- hsa-miR-326
- hsa-miR-330-3p
- hsa-miR-34b-3p
- hsa-miR-424-3p
- hsa-miR-449c-3p
- hsa-miR-497-3p
- hsa-miR-503-3p
- hsa-miR-511-5p
- hsa-miR-526b-3p
- hsa-miR-590-3p
- hsa-miR-636
- hsa-miR-657
- hsa-miR-665
- hsa-miR-6838-5p

microRNA set: RPS6KA3
